mmu-miR-216a
Mus musculus, miRecords validated targets

Validated targets (2):
- Pten (phosphatase and tensin homolog): PMID 19543271
- Ybx1 (Y box protein 1): PMID 20713358
